RAPSN (Homo sapiens): relations recorded in MSigDB transcription factor motif sets

RAPSN has its expression controlled by MYB; MYOD1; REPIN1; TCF3; TEAD1; TFAP4; UBP1.